Organism: Homo sapiens
Source: Harmonizome dataset Sanger Dependency Map Cancer Cell Line Proteomics
Set type: cell line
Association: gene-cell line associations by differential expression of genes across cell lines
Measurement: protein expression by mass spectrometry

Higher abundance (97):
- UBR7 (ubiquitin protein ligase E3 component n-recognin 7)
- CDYL (chromodomain Y like)
- ASF1B (anti-silencing function 1B histone chaperone)
- MAPK13 (mitogen-activated protein kinase 13)
- SMAD4 (SMAD family member 4)
- BOD1L1 (biorientation of chromosomes in cell division 1 like 1)
- RCOR1 (REST corepressor 1)
- TNPO2 (transportin 2)
- MTA1 (metastasis associated 1)
- NOAZFP (nucleolar atypical zinc finger)
- PNKP (polynucleotide kinase 3'-phosphatase)
- RANBP9 (RAN binding protein 9)
- TUBB2B (tubulin beta 2B class IIb)
- DNAJC15 (DnaJ heat shock protein family (Hsp40) member C15)
- ASAP1 (ArfGAP with SH3 domain, ankyrin repeat and PH domain 1)
- MORF4L2 (mortality factor 4 like 2)
- KDM1A (lysine demethylase 1A)
- SMCHD1 (structural maintenance of chromosomes flexible hinge domain containing 1)
- KRI1 (KRI1 homolog)
- TECR (trans-2,3-enoyl-CoA reductase)
- SIVA1 (SIVA1 apoptosis inducing factor)
- MBD3 (methyl-CpG binding domain protein 3)
- PMF1 (polyamine modulated factor 1)
- CHAF1A (chromatin assembly factor 1 subunit A)
- PIN1 (peptidylprolyl cis/trans isomerase, NIMA-interacting 1)
- SDR39U1 (short chain dehydrogenase/reductase family 39U member 1)
- CC2D1A (coiled-coil and C2 domain containing 1A)
- UPP1 (uridine phosphorylase 1)
- ZNF219 (zinc finger protein 219)
- MBTD1 (mbt domain containing 1)
- ANKRD30B (ankyrin repeat domain 30B)
- POLR2H (RNA polymerase II, I and III subunit H)
- HSPA2 (heat shock protein family A (Hsp70) member 2)
- VTN (vitronectin)
- SFXN2 (sideroflexin 2)
- CCDC117 (coiled-coil domain containing 117)
- SYNE2 (spectrin repeat containing nuclear envelope protein 2)
- CKB (creatine kinase B)
- PFN2 (profilin 2)
- EIF4A2 (eukaryotic translation initiation factor 4A2)
- ACAP2 (ArfGAP with coiled-coil, ankyrin repeat and PH domains 2)
- EXOC5 (exocyst complex component 5)
- CHMP2B (charged multivesicular body protein 2B)
- GEMIN2 (gem nuclear organelle associated protein 2)
- DCAF7 (DDB1 and CUL4 associated factor 7)
- PRPSAP1 (phosphoribosyl pyrophosphate synthetase associated protein 1)
- SCML2 (Scm polycomb group protein like 2)
- CCP110 (centriolar coiled-coil protein 110)
- NRM (nurim)
- YLPM1 (YLP motif containing 1)
- LANCL1 (LanC like glutathione S-transferase 1)
- DNMT1 (DNA methyltransferase 1)
- NDC80 (NDC80 kinetochore complex component)
- STK39 (serine/threonine kinase 39)
- STK26 (serine/threonine kinase 26)
- CSF3 (colony stimulating factor 3)
- RBBP7 (RB binding protein 7, chromatin remodeling factor)
- HADH (hydroxyacyl-CoA dehydrogenase)
- UBXN7 (UBX domain protein 7)
- HUWE1 (HECT, UBA and WWE domain containing E3 ubiquitin protein ligase 1)
- BRCC3 (BRCA1/BRCA2-containing complex subunit 3)
- NR2C2AP (nuclear receptor 2C2 associated protein)
- XRCC1 (X-ray repair cross complementing 1)
- NUSAP1 (nucleolar and spindle associated protein 1)
- RNF168 (ring finger protein 168)
- SAMD1 (sterile alpha motif domain containing 1)
- CBX1 (chromobox 1)
- CHD3 (chromodomain helicase DNA binding protein 3)
- CDKN2C (cyclin dependent kinase inhibitor 2C)
- PEX5L (peroxisomal biogenesis factor 5 like)
- APOE (apolipoprotein E)
- PRP4K (pre-mRNA processing factor kinase PRP4K)
- SEZ6 (seizure related 6 homolog)
- DBR1 (debranching RNA lariats 1)
- NUDT14 (nudix hydrolase 14)
- CMIP (c-Maf inducing protein)
- MTHFD1 (methylenetetrahydrofolate dehydrogenase, cyclohydrolase and formyltetrahydrofolate synthetase 1)
- ACYP1 (acylphosphatase 1)
- DNM3 (dynamin 3)
- AKAP1 (A-kinase anchoring protein 1)
- GID8 (GID complex subunit 8 homolog)
- RFC5 (replication factor C subunit 5)
- RFC4 (replication factor C subunit 4)
- MDP1 (magnesium dependent phosphatase 1)
- NPR2 (natriuretic peptide receptor 2)
- BRD4 (bromodomain containing 4)
- PRTFDC1 (phosphoribosyl transferase domain containing 1)
- ACTL6A (actin like 6A)
- RPRD1A (regulation of nuclear pre-mRNA domain containing 1A)
- PPM1A (protein phosphatase, Mg2+/Mn2+ dependent 1A)
- TMEM97 (transmembrane protein 97)
- FOXK2 (forkhead box K2)
- USP13 (ubiquitin specific peptidase 13)
- TYK2 (tyrosine kinase 2)
- FXR1 (FMR1 autosomal homolog 1)
- SRSF4 (serine and arginine rich splicing factor 4)
- CHAF1B (chromatin assembly factor 1 subunit B)

Lower abundance (98):
SCEL, LRRFIP1, TRA2A, BCL2L13, RCOR2, CCNT1, FAR1, SNRPA1, IGSF1, NOP14, SQSTM1, ECHS1, NEU1, FAF2, ZMAT4, ZNF830, ANXA1, TRAF2, FGG, SLC19A1, PPIC, RNF5, VPS13C, GHITM, NGLY1,
NFU1, PNMA2, EMC8, ACAA1, ITGA1, GHRH, EEF1D, SYVN1, CANX, UBE2L6, OTUD7B, SLC44A1, IDH3B, ERN2, RRP36, FGFRL1, CMPK2, FANCA, MRPS12, AP1M2, LPIN1, MRPS25, SLC9A6, TMX2, BCAR1,
TNS3, COMTD1, NIBAN2, SNUPN, PREX1, WDR46, DHRS9, YPEL5, TMF1, RASAL1, ACSS2, CLPX, CNN2, PTGFRN, KIAA1671, MCEE, PPIP5K2, DHRS11, RP9, MRPS30, MRPS11, HLA-A, RALA, CTU1, ARNT,
ACBD5, GTF2H1, KIF23, ZNF318, GBF1, IDH3A, TACC1, KRT20, ALG13, RRP7A, CDK5RAP3, C2CD2L, POLR1B, SYPL1, HADHA, ADD1, MRPL32, GSTK1, NKAP, ABCC5, EHMT1, TAPBP, TOX3

Gene list: NCI-H1304
cell line derived from Small Cell Lung Carcinoma Unknown (Cell Model Passports, SIDM00648)
Link: https://cellmodelpassports.sanger.ac.uk/passports/SIDM00648
